LINC00511 (Homo sapiens): relations recorded in curated interaction databases

LINC00511 interacts with BTRC (BioGRID) [PMID 31417312]; EZH2 (BioGRID) [PMID 31646568]; KDM1A (BioGRID) [PMID 31646568].